# regulation of sterigmatocystin biosynthetic process

Organism: Aspergillus nidulans FGSC A4
Source: Gene Ontology annotations
Aspect: biological process
Evidence codes: IMP mutant phenotype

Any process that modulates the rate, frequency, or extent of sterigmatocystin biosynthesis. Sterigmatocystin biosynthetic processes are the chemical reactions and pathways resulting in the formation of sterigmatocystin, a carcinogenic mycotoxin produced in high yields by strains of the common molds.

Genes annotated directly (7):
- fphA (protein fphA): acts upstream of or within, IMP PMID:18291652
- hdaA (histone deacetylase HDA1): acts upstream of or within, IMP PMID:17616629
- brlA (C2H2 type transcription factor BrlA): acts upstream of or within, IMP PMID:9339347
- ANIA_04570 (protein rtfA): acts upstream of or within, IMP PMID:22783880
- fluG (extracellular developmental signal biosynthesis protein FluG): acts upstream of or within, IMP PMID:9305634
- fadA: acts upstream of or within, IMP PMID:9305634; IMP PMID:9339347
- ANIA_05028 (protein ppoC): acts upstream of or within, IMP PMID:16420358

Further genes annotated to more specific terms (15):
- aflR
- ANIA_06749 (protein llmF)
- ANIA_08741 (protein mtfA)
- flbA (developmental regulator FlbA)
- gpgA (protein gpgA)
- laeA (protein laeA)
- lreA (GATA transcription factor LreA)
- mpkB (mitogen-activated serine/threonine-protein kinase mpkB)
- napA
- pkaA
- rcoA (protein rcoA)
- rsmA (protein rsmA)
- sfaD (G protein subunit beta)
- stcS
- velB (protein velB)

Identifier: GO:0010913
Parent terms: is a regulation of secondary metabolite biosynthetic process
Regulates: regulates sterigmatocystin biosynthetic process
Child terms with annotated genes: positive regulation of sterigmatocystin biosynthetic process (13); negative regulation of sterigmatocystin biosynthetic process (3)
